Organism: Homo sapiens
Source: miEAA, NPInter mature

microRNAs (11):
hsa-miR-216a-3p, hsa-miR-331-3p, hsa-miR-3118, hsa-miR-3681-3p, hsa-miR-190a-5p, hsa-miR-542-3p, hsa-miR-134-5p, hsa-miR-490-3p, hsa-miR-744-3p, hsa-miR-1197, hsa-miR-27b-3p

microRNA set: NONHSAG034030
